Gaucher's disease perinatal lethal
Rattus norvegicus, Rat Genome Database disease ontology annotations

A Gaucher's Disease characterized by perinatal lethality and rapid progression of neurological deterioration that has material basis in homozygous or compound heterozygous mutation in the GBA1 gene on chromosome 1q22.

Identifier: DOID:0110960
Synonyms: Gaucher disease, collodion type; Gaucher disease, fetal; GAUCHER DISEASE, PERINATAL LETHAL
Parent terms: is a Gaucher's disease
Evidence codes: ISO sequence orthology

Genes annotated directly (1):
- Gba1 (glucosylceramidase beta 1): ISO from CTD; ISO from ClinVar PMID:10079102 | susceptibility, ISO from OMIM
